Organism: Mus musculus (genes given as human orthologs)
Source: Harmonizome dataset Allen Brain Atlas Adult Mouse Brain Tissue Gene Expression Profiles
Set type: tissue
Association: gene-tissue associations by differential expression of gene across tissues
Measurement: gene expression by in situ hybridization

High expression (348):
MAP3K13, CCDC17, FAAP24, IBSP, ZNF182, KRT39, RCE1, SLX4IP, PLCXD3, USP35, NPHS1, SSMEM1, ERP27, FAM120C, IL18RAP, GPR183, ANGPTL4, MPL, MSC, AP1S2, PCDHB16, RTKN2, TRPV6, CXCL2, GXYLT1,
DZIP3, CLDN7, PSMB9, TINF2, SNX30, INVS, SLC26A3, SRPK3, VPS51, DDX28, CEP192, GTPBP8, LMLN, HPF1, SLC2A2, CBFB, EBAG9, ADPRM, UBE2E1, CGAS, MATCAP1, ASGR2, KIF16B, CLEC12B, CASP9,
RWDD2A, PNKP, LARP4, BATF, FAM3B, C10orf53, MEIOC, ITPR3, PLA2G12A, CCDC27, NT5C1A, TAS2R4, NBR1, TMEM121, EXD1, MMP27, TTC16, TRIM66, AIP, VAMP4, TLCD2, GRPEL2, ANGPT4, CD83, TMEM39A,
PLSCR5, BNC2, SFRP5, DNHD1, PIN1, SLC26A5, TRIM7, DISP1, SPMIP5, PCCA, CDC7, CUBN, S100A13, SLC35E4, TTN, LRRC43, ZNF655, WRN, SYNE4, HFM1, MECOM, PHYKPL, DOP1B, SEMA4D, SHC4,
RNASE2, GKAP1, DGCR2, RPS8, BBS9, NUP35, NEK7, PTRHD1, CD300C, TTF2, GABPB1, DNAI1, TRIM21, SIRAL2, FCRL5, CAPN7, VAMP5, LSM6, ACP7, RHAG, ATP8A1, SPATA33, CHIC2, EPG5, ZNF773,
PACC1, TTC21A, GPR139, RIOK1, GJD3, ZFP64, PIP5KL1, MIOX, AHCTF1, CCL28, LPCAT1, RGS17, NBAS, VWA5B2, ZIC4, APOC4, NEUROD4, TUBAL3, RDH12, ARRB2, BPI, SDAD1, MAP2K3, ZNF469, LRRC61,
MIER1, CHMP6, ADGRF3, CFI, GTPBP4, AGO3, POFUT1, GSTO2, BRCA2, PIGL, NANOS3, MCAM, NMRK2, CIDEC, PJVK, SARS2, GOLT1A, C8G, CABCOCO1, UGT2A2, CYS1, VSIG10L, AIPL1, NPFF, PPP2R3A,
NCAPG2, TRMO, PCED1B, UBQLN2, KCNK6, POGLUT1, SMARCA2, PAWR, HJURP, DMBX1, PLA2G4F, XRRA1, ONECUT1, RPUSD4, MARCHF11, RP9, CDR2L, TMEM177, HAS2, UAP1L1, ALDH1A3, NFRKB, EIF4E, HMGCLL1, AXIN1,
STRAP, GKN2, PPIL4, CD55, EBF3, TAF15, DPEP3, ZNF226, PAX5, METRN, MYBPH, FAM47A, PTPRM, LIF, HSF4, RND1, YPEL5, CSTF2, SCG5, CAPZA3, KREMEN2, ATR, PRDM11, DRD5, ZNF692,
ISL2, CREBL2, ZNF354C, ZCWPW1, DDX21, HTR2C, MGRN1, CFAP157, OR10Q1, LIN28B, GALNTL5, NFKB1, ABHD15, MBNL1, SERPINE2, AXDND1, ZSCAN5B, NGFR, SUSD1, PRR9, DAND5, PHLPP2, NFKBIB, GPR132, RPS15A,
SHROOM2, PDK3, RMP64, OPHN1, KLHL6, TCEANC2, GPT2, NR2E1, MYO1E, ZBTB7A, PCDHB3, NEK3, ODF4, SLCO1B3, WDR35, PRSS35, NPM3, DNAJC27, FOXJ3, TBC1D15, MORC3, IL12RB1, CACHD1, FABP4, DOC2A,
NINL, KCNJ2, ACRV1, C1RL, PCNP, HIGD2A, STK24, RXRG, WASHC4, ARRDC5, RINL, TRAF7, ANAPC13, ASPSCR1, WBP2NL, MYO15A, HSF2BP, RXRB, PCM1, IL7R, CPEB2, REN, YWHAE, PLXNA1, ZNF106,
EPHB1, CARD19, MTF2, RAB43, SMG7, GUCY2F, GEN1, IL33, NEUROG1, ZCCHC17, SPX, ALDOB, GRM8, PUS7L, CETN1, CAPN15, SH3TC2, ANKRD61, ASL, ZNF689, NSMAF, MAPK8IP3, EZH2, MAPKAPK3, STBD1,
EYA3, IL23A, RGS9BP, SETD1A, APOC2, AGO1, KIZ, NR0B1, WDPCP, UCHL3, UTS2R, NEIL2, BATF3, MED1, CCP110, LTBP3, SEMA7A, VAV2, RUFY1, NPHP3, RAD1, TRAF4, RDX

Low expression (281):
IL6R, VRK2, ADGRA2, SOCS6, ARHGAP25, HBP1, CINP, NPBWR1, PHF21B, SULT1C2, DAZ2, NAB1, SEH1L, FEZF1, ICE2, FBP2, TIPE1, SLC10A5, CCHCR1, PWP1, HTR3A, RBP4, CIAO3, ARF6, RPA3,
SARDH, BRICD5, ADI1, COL22A1, YAE1, DCTPP1, LCLAT1, EXO5, ZFP69, RCN3, B3GNT2, CORO1A, CYP3A5, TRPC6, FARS2, HS1BP3, ANKDD1B, MTR, IZUMO1, ARL15, UQCRQ, NRAS, DDAH2, TRIB1, CARM1,
UNC5C, FNDC3B, DENND6A, HABP2, C1QTNF2, MAGT1, VWA5B1, HSD3B7, SEC16B, BCL7C, UBTD2, IL18, OR51B6, VPS16, ANKRD22, PROC, GALNT7, AMACR, ZNF148, SLC6A19, BAZ1A, MEI4, HARS2, ZFP41, LARP1,
ACTN4, MSTN, CLCA1, CHAC2, MPG, TOP3B, TSPAN31, PPFIA2, SLC51B, RILPL2, PCIF1, KCTD21, NXNL2, SHISA2, ZDHHC18, UEVLD, RNF167, TICAM1, MS4A2, TEX26, MOGAT2, ANKAR, SCUBE3, ALOX12, TOMM6,
FBXO8, NLN, ESM1, C5AR1, PRSS23, ATP6V0A4, TBX22, TRIM47, TSACC, SLC68A1, TRIR, PRDM9, F9, NATD1, MORC1, ERI1, NT5DC2, ZFP82, IRAK1BP1, TMEM9B, TMEM236, RPAP2, AAR2, KRCC1, SPATA2L,
COX7A1, KRT24, BCL9L, CFLAR, CD96, CEP57L1, MATN2, PAN3, EFL1, GPSM3, FAHD1, SEC63, BRPF3, MED12, SLC3A2, RBP3, DHFR, NMT2, XPA, CNTD1, KRT31, MCEE, HAUS1, CTNNA2, SUCLG2,
RHOH, C1orf210, PRMT6, C9orf85, ZNF362, TMEM185B, RREB1, CRIPTO, DSCAM, TRIB3, SECTM1, ARMC7, ADAM21, ADORA2B, DPYD, QRICH1, SEC31B, ISX, GDF9, APOF, SIM1, ARSK, STON1, IFT57, CHRNA3,
UBAC1, RFC4, CPB1, PI4K2B, TWF2, DMBT1, LCN12, MELTF, DPEP1, FBXO46, SH2D4B, UBXN2B, POLR3E, QRFP, SLC41A3, IQCE, TAPBPL, DLG3, CFD, ZBTB22, GASK1B, TGFBR2, ZNF208, CTNND1, C1QTNF7,
DNAJC19, GPR119, ARHGAP22, RETN, DPPA4, SDC4, PDZRN3, FABP6, DOCK8, CPXCR1, MYLIP, RFC1, LRRD1, ATP10B, CCRL2, KMO, LPAR4, CREB1, CSRNP2, WDR54, LSMEM1, CCNB1, GASK1A, UCP2, FANCG,
NEIL3, KNG1, KMT5C, TMEM171, TMEM202, CTSK, ANKIB1, GBP4, ADORA2A, DLGAP3, FANCB, SETDB2, FAM120A, AZIN1, SEPTIN6, FBXO42, RABL3, MROH6, RNF2, BCL2L10, F10, HIF3A, C1orf54, IFT70B, PPP1R3B,
OR1B1, MFRP, ORC5, TMEM196, DENND10, TMEM267, SLC30A8, RNF182, SPMIP8, ZBTB35, PTPN4, PSMD8, MRC2, FLVCR1, TBC1D8B, DCAF17, ACER1, MMP19, RSPO3, PDE6A, CHDH, MAGEB1, CRP, NEUROG2, SIRT5,
CXCL10, ADGRE1, DZIP1L, NR2C2AP, CYP4A11, PNPLA1

Set: lateral part of preisthmic periaqueductal gray
